# Smad1 (SMAD family member 1)

Organism: Mus musculus
Source: TFLink, small-scale evidence

Targets (26):
- Bmp2 (bone morphogenetic protein 2): inferred by curator [TRRUST]; PMID 11585340, 29087512
- Cdkn1a (cyclin dependent kinase inhibitor 1A): inferred by curator [TRRUST]; PMID 29087512, 11466619
- Col1a1 (collagen, type I, alpha 1): inferred by curator [TRRUST]; PMID 14672939, 29087512
- Col2a1 (collagen, type II, alpha 1): inferred by curator [TRRUST]; PMID 29087512, 12925604
- Col4a1 (collagen, type IV, alpha 1): inferred by curator [TRRUST]; PMID 29087512, 25995358
- Col4a2 (collagen, type IV, alpha 2): inferred by curator [TRRUST]; PMID 29087512, 25995358
- Col5a1 (collagen, type V, alpha 1): inferred by curator [TRED]; PMID 17202159
- Creld2 (cysteine-rich with EGF-like domains 2): chromatin immunoprecipitation assay, inferred by curator [GTRD, TRRUST]; PMID 24019898, 29087512, 27924024
- Dsg4 (desmoglein 4): inferred by curator [TRRUST]; PMID 29087512, 18692037
- Hey1 (hairy/enhancer-of-split related with YRPW motif 1): inferred by curator [TRRUST]; PMID 14597575, 29087512
- Hhex (hematopoietically expressed homeobox): chromatin immunoprecipitation assay, inferred by curator [GTRD, TRRUST]; PMID 12270938, 29087512, 27924024
- Id2 (inhibitor of DNA binding 2): inferred by curator [TRRUST]; PMID 29087512, 22421219
- Id3 (inhibitor of DNA binding 3): inferred by curator [TRRUST]; PMID 29087512, 18477564
- Ifi204 (interferon activated gene 204): inferred by curator [TRRUST]; PMID 29087512, 15557274
- Msx2 (msh homeobox 2): inferred by curator [TRRUST]; PMID 29087512, 21471203
- Nkx2-5 (NK2 homeobox 5): inferred by curator [TRRUST]; PMID 14662776, 29087512
- Ovol2 (ovo like zinc finger 2): inferred by curator [TRRUST]; PMID 29087512, 23319585
- Runx1 (runt related transcription factor 1): inferred by curator [TRRUST]; PMID 17213321, 29087512
- Runx2 (runt related transcription factor 2): inferred by curator [TRRUST]; PMID 14672939, 29087512
- Sgpp1 (sphingosine-1-phosphate phosphatase 1): inferred by curator [TRRUST]; PMID 14672939, 29087512
- Smad6 (SMAD family member 6): inferred by curator [TRRUST]; PMID 11585340, 29087512, 17215250, 10692396
- Spp1 (secreted phosphoprotein 1): chromatin immunoprecipitation assay, inferred by curator [GTRD, TRRUST]; PMID 14672939, 29087512, 27924024
- Tbx20 (T-box 20): inferred by curator [TRRUST]; PMID 29087512, 20460370, 11812735
- Tlx2 (T cell leukemia, homeobox 2): inferred by curator [TRRUST]; PMID 9748228, 29087512
- Tnfrsf11b (tumor necrosis factor receptor superfamily, member 11b (osteoprotegerin)): inferred by curator [TRRUST]; PMID 14672939, 29087512
- Tnfsf11 (tumor necrosis factor (ligand) superfamily, member 11): inferred by curator [TRRUST]; PMID 29087512, 17967138
